PD242442
Homo sapiens, Probes & Drugs

Targets (4):
- ALDH1A1 (aldehyde dehydrogenase 1 family member A1): biochemical pActivity 4.75
- L3MBTL1 (L3MBTL histone methyl-lysine binding protein 1): biochemical pActivity 6.2
- MAPK1 (mitogen-activated protein kinase 1): biochemical pActivity 4.55
- SLC6A7 (solute carrier family 6 member 7): cellular pActivity 6.8
